Organism: Xenopus tropicalis
Source: Gene Ontology annotations
Aspect: biological process
Evidence codes: IBA biological aspect of ancestor; IEA electronic annotation

Genes annotated directly (1):
- hmgcs1 (3-hydroxy-3-methylglutaryl-CoA synthase 1): acts upstream of or within, IEA | involved in, IBA

GO term: obsolete farnesyl diphosphate biosynthetic process, mevalonate pathway
OBSOLETE. The pathway that converts acetate, in the form of acetyl-CoA, to farnesyl diphosphate (FPP) through a series of mevalonate intermediates. Farnesyl diphosphate is an important substrate for other essential pathways, such as biosynthesis of sterols.
Identifier: GO:0010142
Synonyms: farnesyl diphosphate anabolism, mevalonate pathway; farnesyl diphosphate formation, mevalonate pathway; farnesyl diphosphate synthesis, mevalonate pathway; isoprenoid pathway
